# pharyngeal-intestinal valve

Organism: Caenorhabditis elegans
Source: Alliance of Genome Resources curated wild-type expression

A group of six equivalent cells forms a tightly constructed 'valve' that links the posterior bulb of the pharynx to the anterior four cells of the intestine. These six cells comprise a small epithelial channel with a cuticular lining in continuity with the pharyngeal cuticle and link the lumen of the pharynx to the large lumen of the anterior intestine.

Genes expressed here (171):
- add-1: (Nematoda Life Stage, in situ reporter) PMID:15338614
- apm-1: (Nematoda Life Stage, in situ reporter) PMID:15338614
- ceh-22: (Nematoda Life Stage, in situ reporter) PMID:11783006
- cyld-1: (Nematoda Life Stage, in situ reporter) PMID:24098140
- bath-15: (Nematoda Life Stage, in situ reporter) PMID:15338614
- eif-1: (Nematoda Life Stage, in situ reporter) PMID:15338614
- btbd-10: (Nematoda Life Stage, in situ reporter) PMID:11997343; (Nematoda Life Stage, in situ reporter) PMID:15338614
- mir-53: (Nematoda Life Stage, in situ reporter) PMID:18981266
- Y54G11A.7: (Nematoda Life Stage, in situ reporter) PMID:15338614
- ref-1: (Nematoda Life Stage, in situ reporter) PMID:15338614
- pmr-1: (Nematoda Life Stage, in situ reporter) PMID:15338614
- cgt-3: (Nematoda Life Stage, in situ reporter) PMID:19240113; (Nematoda Life Stage, in situ reporter) PMID:21325339
- F52D10.2: (Nematoda Life Stage, in situ reporter) PMID:15338614
- attf-4: (Nematoda Life Stage, in situ reporter) PMID:23586691
- erm-1: (Nematoda Life Stage, in situ reporter) PMID:15338614
- let-7: (Nematoda Life Stage, in situ reporter) PMID:18981266
- abt-4: (Nematoda Life Stage, in situ reporter) PMID:15338614
- nemp-1: (Nematoda Life Stage, in situ reporter) PMID:24098140
- elt-3: (Nematoda Life Stage, immunohistochemistry) PMID:10191044; (Nematoda Life Stage, in situ reporter) PMID:18662544
- vha-6: (Nematoda Life Stage, immunohistochemistry) PMID:11441002
- cgt-1: (Nematoda Life Stage, in situ reporter) PMID:21325339; (Nematoda Life Stage, in situ reporter) PMID:19240113
- ifb-1 (Intermediate filament protein ifb-1): (Nematoda Life Stage, in situ reporter) PMID:11427699
- nath-10: (Nematoda Life Stage, in situ reporter) PMID:15338614
- ttyh-1: (Nematoda Life Stage, in situ reporter) PMID:15338614
- pld-1 (Phospholipase): (Nematoda Life Stage, in situ reporter) PMID:15338614
- C17H11.6: (Nematoda Life Stage, in situ reporter) PMID:15338614
- lec-8: (Nematoda Life Stage, in situ reporter) PMID:19635802
- spin-1: (Nematoda Life Stage, in situ reporter) PMID:15338614
- fbxc-58: (larva Ce, in situ reporter) PMID:30589496; (adult Ce, in situ reporter) PMID:30589496
- F33H2.3: (Nematoda Life Stage, in situ reporter) PMID:15338614
- gem-4: (Nematoda Life Stage, in situ reporter) PMID:14573470
- glod-4: (Nematoda Life Stage, in situ reporter) PMID:15338614
- phy-4: (Nematoda Life Stage, immunohistochemistry) PMID:18276589
- ipla-1: (Nematoda Life Stage, immunohistochemistry) PMID:18497747
- srd-32: (Nematoda Life Stage, in situ reporter) PMID:29293491
- B0507.1: (Nematoda Life Stage, in situ reporter) PMID:19372275
- F13B12.1: (Nematoda Life Stage, in situ reporter) PMID:21611156
- sri-36: (Nematoda Life Stage, in situ reporter) PMID:29293491
- wrt-5: (Nematoda Life Stage, in situ reporter) PMID:10523520
- cwn-2: (Nematoda Life Stage, in situ reporter) PMID:20711352
- tat-3: (Nematoda Life Stage, in situ reporter) PMID:18831765
- spk-1: (Nematoda Life Stage, in situ reporter) PMID:15338614
- fkh-9: (Nematoda Life Stage, in situ reporter) PMID:12568714
- cls-1 (Protein CLASP-1): (Nematoda Life Stage, in situ reporter) PMID:15338614
- smo-1 (Small ubiquitin-related modifier): (Nematoda Life Stage, in situ reporter) PMID:15338614
- hum-5: (Nematoda Life Stage, in situ reporter) PMID:15338614
- sel-2: (Nematoda Life Stage, in situ reporter) PMID:11997343
- ifa-1: (Nematoda Life Stage, in situ reporter) PMID:11427699
- hsp-43: (Nematoda Life Stage, immunohistochemistry) PMID:10880338
- cdf-1: (Nematoda Life Stage, in situ reporter) PMID:12015965
- gon-14 (HAT C-terminal dimerization domain-containing protein): (Nematoda Life Stage, in situ reporter) PMID:15133127
- ifa-4: (adult Ce, expression assay) PMID:29511101; (Nematoda Life Stage, expression assay) PMID:29945901; 1 more
- fut-1: (Nematoda Life Stage, in situ reporter) PMID:17369288
- nrd-1: (Nematoda Life Stage, in situ reporter) PMID:15338614
- lev-11 (Levamisole resistant protein 11;Tropomyosin;Tropomyosin isoforms a/b/d/f;Tropomyosin isoforms c/e): (Nematoda Life Stage, in situ reporter) PMID:11676537
- crp-1: (Nematoda Life Stage, in situ reporter) PMID:15659649
- ZC328.3: (Nematoda Life Stage, in situ reporter) PMID:15338614
- nhr-208: (Nematoda Life Stage, in situ reporter) PMID:20460175
- syf-3: (Nematoda Life Stage, in situ reporter) PMID:15338614
- pat-4: (Nematoda Life Stage, in situ reporter) PMID:15338614
- aakb-1: (Nematoda Life Stage, in situ reporter) PMID:24516399; (Nematoda Life Stage, in situ reporter) PMID:15338614
- E02D9.1: (Nematoda Life Stage, in situ reporter) PMID:15338614
- clh-6: (Nematoda Life Stage, in situ reporter) PMID:15338614
- sra-25: (Nematoda Life Stage, in situ reporter) PMID:15338614
- nas-25: (Nematoda Life Stage, in situ reporter) PMID:15338614; (Nematoda Life Stage, in situ reporter) PMID:20109220
- nhr-207: (Nematoda Life Stage, in situ reporter) PMID:20460175; (Nematoda Life Stage, in situ reporter) PMID:17244357
- shn-1: (Nematoda Life Stage, immunohistochemistry) PMID:15013747
- act-5: (Nematoda Life Stage, in situ reporter) PMID:15872090
- srp-6: (Nematoda Life Stage, in situ reporter) PMID:17889653
- nhx-8: (Nematoda Life Stage, in situ reporter) PMID:12021279
- ape-1: (larva Ce, in situ reporter) PMID:20226563; (adult Ce, in situ reporter) PMID:20226563
- unc-52 (Basement membrane proteoglycan;Basement membrane-specific heparan sulfate proteoglycan core protein;Ig-like domain-containing protein): (Nematoda Life Stage, immunohistochemistry) PMID:10512861
- rom-1: (Nematoda Life Stage, in situ reporter) PMID:15338614
- mpk-1 (Mitogen-activated protein kinase mpk-1): (Nematoda Life Stage, in situ reporter) PMID:15338614
- cyp-37A1: (Nematoda Life Stage, in situ reporter) PMID:15338614
- let-23 (Receptor tyrosine-protein kinase let-23;receptor protein-tyrosine kinase): (Nematoda Life Stage, immunohistochemistry) PMID:17891142
- uggt-1 (UDP-Glucose Glycoprotein glucosylTransferase): (Nematoda Life Stage, in situ reporter) PMID:32885150
- ooc-5: (Nematoda Life Stage, in situ reporter) PMID:24098140
- blos-2: (Nematoda Life Stage, in situ reporter) PMID:15338614
- eif-2Bepsilon: (Nematoda Life Stage, in situ reporter) PMID:15338614
- egl-26: (Nematoda Life Stage, in situ reporter) PMID:11784109
- daf-19: (Nematoda Life Stage, in situ reporter) PMID:23586691
- mir-242: (Nematoda Life Stage, in situ reporter) PMID:18981266
- rpl-12: (Nematoda Life Stage, in situ reporter) PMID:15338614
- pde-2: (Nematoda Life Stage, in situ reporter) PMID:15338614
- miz-1: (Nematoda Life Stage, in situ reporter) PMID:15338614
- tmem-184: (Nematoda Life Stage, in situ reporter) PMID:11997343
- F26A1.8: (Nematoda Life Stage, in situ reporter) PMID:15338614
- fath-1 (Fatty acid 2-hydroxylase): (Nematoda Life Stage, in situ reporter) PMID:15338614
- oct-1: (Nematoda Life Stage, in situ reporter) PMID:15338614
- ifc-2: (Nematoda Life Stage, in situ reporter) PMID:32081918; (Nematoda Life Stage, in situ reporter) PMID:31207388; 3 more
- nhr-20: (Nematoda Life Stage, in situ reporter) PMID:15338614
- age-1: (Nematoda Life Stage, in situ reporter) PMID:22701676
- C14A4.12: (Nematoda Life Stage, in situ reporter) PMID:11997343
- srh-210: (Nematoda Life Stage, in situ reporter) PMID:29293491
- Y48C3A.1: (Nematoda Life Stage, in situ reporter) PMID:15338614
- ftn-1: (Nematoda Life Stage, in situ reporter) PMID:15327944
- snr-5: (Nematoda Life Stage, in situ reporter) PMID:15338614
- Y45G12C.10: (Nematoda Life Stage, in situ reporter) PMID:15338614
- hsp-3: (Nematoda Life Stage, in situ reporter) PMID:18458060
- F36D4.5: (Nematoda Life Stage, in situ reporter) PMID:15338614
- rsp-8: (Nematoda Life Stage, in situ reporter) PMID:15338614
- kpc-1: (Nematoda Life Stage, in situ reporter) PMID:23932402
- jun-1: (Nematoda Life Stage, in situ reporter) PMID:23586691
- vav-1: (Nematoda Life Stage, in situ reporter) PMID:15338614
- mig-13: (Nematoda Life Stage, in situ reporter) PMID:17612406; (Nematoda Life Stage, in situ reporter) PMID:10412978
- cpr-3: (Nematoda Life Stage, in situ reporter) PMID:15338614
- eat-17 (Rab GTPase-activating protein eat-17): (Nematoda Life Stage, in situ reporter) PMID:15338614
- kin-14: (Nematoda Life Stage, in situ reporter) PMID:24098140
- inx-2: (Nematoda Life Stage, in situ reporter) PMID:19621339
- mig-38 (Abnormal cell migration protein 38): (Nematoda Life Stage, in situ reporter) PMID:15338614
- mir-71 (ncRNA): (Nematoda Life Stage, in situ reporter) PMID:18981266
- rib-1: (larva Ce, in situ reporter) PMID:28068429; (adult Ce, in situ reporter) PMID:28068429; 3 more
- fbxa-128: (Nematoda Life Stage, in situ reporter) PMID:11997343
- apl-1: (Nematoda Life Stage, in situ reporter) PMID:20862215
- vps-32.2: (Nematoda Life Stage, in situ reporter) PMID:15338614
- gly-2: (Nematoda Life Stage, in situ reporter) PMID:11937505
- eif-3.L: (Nematoda Life Stage, in situ reporter) PMID:15338614
- kin-18: (Nematoda Life Stage, in situ reporter) PMID:11733138
- eff-1: (Nematoda Life Stage, in situ reporter) PMID:18410731
- bicd-1: (Nematoda Life Stage, in situ reporter) PMID:24098140
- cdh-4: (Nematoda Life Stage, in situ reporter) PMID:15338614
- smf-2: (Nematoda Life Stage, in situ reporter) PMID:19924247
- mir-259: (Nematoda Life Stage, in situ reporter) PMID:18981266
- stam-1: (Nematoda Life Stage, in situ reporter) PMID:17581863
- ace-2: (Nematoda Life Stage, in situ reporter) PMID:12911746
- tes-1: (Nematoda Life Stage, in situ reporter) PMID:15338614
- eif-3.E: (Nematoda Life Stage, in situ reporter) PMID:15338614
- lin-4: (Nematoda Life Stage, in situ reporter) PMID:18981266
- dhhc-4: (Nematoda Life Stage, in situ reporter) PMID:15338614
- itr-1 (Inositol 1,4,5-trisphosphate receptor itr-1): (Nematoda Life Stage, in situ reporter) PMID:10610772; (Nematoda Life Stage, immunohistochemistry) PMID:10610772
- W01A11.1: (Nematoda Life Stage, in situ reporter) PMID:15338614
- Y32H12A.8: (Nematoda Life Stage, in situ reporter) PMID:15338614
- snr-1: (Nematoda Life Stage, in situ reporter) PMID:15338614
- nnt-1: (Nematoda Life Stage, in situ reporter) PMID:12223207; (Nematoda Life Stage, in situ reporter) PMID:15338614
- F41E7.6: (Nematoda Life Stage, in situ reporter) PMID:11928496
- nud-2: (Nematoda Life Stage, in situ reporter) PMID:11997343
- rtfo-1: (Nematoda Life Stage, in situ reporter) PMID:15338614; (Nematoda Life Stage, in situ reporter) PMID:21611156
- srr-3: (Nematoda Life Stage, in situ reporter) PMID:29293491
- peb-1: (Nematoda Life Stage, immunohistochemistry) PMID:11203704; (Nematoda Life Stage, in situ reporter) PMID:11203704
- nurf-1: (Nematoda Life Stage, in situ reporter) PMID:17244357
- lnkn-1: (L4 larva Ce, in situ reporter) PMID:25437307; (L3 larva Ce, in situ reporter) PMID:25437307; 1 more
- srbc-58: (Nematoda Life Stage, in situ reporter) PMID:15338614
- ampd-1: (Nematoda Life Stage, in situ reporter) PMID:15338614
- pha-4: (Nematoda Life Stage, immunohistochemistry) PMID:9584117
- tbc-11: (Nematoda Life Stage, in situ reporter) PMID:15338614
- mrp-1: (Nematoda Life Stage, in situ reporter) PMID:15983401; (Nematoda Life Stage, in situ reporter) PMID:8947035
- pezo-1: (all stages Ce, expression assay) PMID:32490809; (Nematoda Life Stage, in situ reporter) PMID:35100363
- clh-2: (Nematoda Life Stage, in situ reporter) PMID:11078724; (Nematoda Life Stage, in situ reporter) PMID:10567397
- clec-159: (Nematoda Life Stage, in situ reporter) PMID:15338614
- myrf-1: (Nematoda Life Stage, in situ reporter) PMID:21989027
- sknr-1: (Nematoda Life Stage, in situ reporter) PMID:15338614
- bec-1 (Beclin homolog): (Nematoda Life Stage, in situ reporter) PMID:15338614
- tat-2: (adult Ce, in situ reporter) PMID:18831765; (L4 larva Ce, in situ reporter) PMID:18831765; 3 more
- ife-4: (Nematoda Life Stage, in situ reporter) PMID:15338614
- djr-1.2: (Nematoda Life Stage, in situ reporter) PMID:22523093; (Nematoda Life Stage, in situ reporter) PMID:15338614
- mig-14: (Nematoda Life Stage, in situ reporter) PMID:18160347
- ubq-2: (Nematoda Life Stage, in situ reporter) PMID:7556908
- dyn-1: (Nematoda Life Stage, in situ reporter) PMID:9294229
- tat-4: (3-fold embryo Ce, in situ reporter) PMID:18831765; (2-fold embryo Ce, in situ reporter) PMID:18831765
- lam-3: (Nematoda Life Stage, immunohistochemistry) PMID:12783803
- fipr-4: (Nematoda Life Stage, in situ reporter) PMID:36259463
- ipla-7: (Nematoda Life Stage, in situ reporter) PMID:11997343
- R04F11.5: (Nematoda Life Stage, in situ reporter) PMID:21611156; (Nematoda Life Stage, in situ reporter) PMID:15338614
- pak-2: (Nematoda Life Stage, in situ reporter) PMID:15338614
- orai-1: (Nematoda Life Stage, in situ reporter) PMID:15338614
- rpt-3: (Nematoda Life Stage, in situ reporter) PMID:15338614
- elo-3: (Nematoda Life Stage, in situ reporter) PMID:15338614
- pkc-3: (Nematoda Life Stage, immunohistochemistry) PMID:9422779
- ced-7 (ABC transporter ced-7;ABC transporter domain-containing protein): (Nematoda Life Stage, immunohistochemistry) PMID:9635425
- pcs-1: (Nematoda Life Stage, in situ reporter) PMID:15489328; (Nematoda Life Stage, in situ reporter) PMID:11997343; 1 more

Further genes annotated to more specific terms (5):
- irk-2 (Inward rectifier potassium channel irk-1)
- pnc-1 (nicotinamidase)
- pax-1 (Paired box protein 1 homolog)
- smoc-1 (Thyroglobulin type-1 domain-containing protein)
- efn-4 (Ephrin-4)

Identifier: WBbt:0005767
Parent terms: is a Anatomy; part of alimentary system
Child terms with annotated genes: pharyngeal-intestinal valve cell (6)
